# BCL11B 21912641 CHIPSEQ STHDHSTRIUM MOUSE

Organism: Mus musculus (genes given as human orthologs)
Source: ChEA3, literature ChIP-seq library
Content: genes bound by the factor in one published ChIP-seq study

Putative targets (39):
- ADAMTS6 (ADAM metallopeptidase with thrombospondin type 1 motif 6)
- BLTP3B (bridge-like lipid transfer protein family member 3B)
- CISD1 (CDGSH iron sulfur domain 1)
- RUNDC3B (RUN domain containing 3B)
- ADGRV1 (adhesion G protein-coupled receptor V1)
- RLF (RLF zinc finger)
- AGBL2 (AGBL carboxypeptidase 2)
- DDX28 (DEAD-box helicase 28)
- ADAM11 (ADAM metallopeptidase domain 11)
- SP110 (SP110 nuclear body protein)
- LDLR (low density lipoprotein receptor)
- RAPGEF1 (Rap guanine nucleotide exchange factor 1)
- TRPM8 (transient receptor potential cation channel subfamily M member 8)
- LCOR (ligand dependent nuclear receptor corepressor)
- CHD6 (chromodomain helicase DNA binding protein 6)
- FMN2 (formin 2)
- H4C2 (H4 clustered histone 2)
- FAF2 (Fas associated factor family member 2)
- CDH23 (cadherin related 23)
- IPMK (inositol polyphosphate multikinase)
- WDR41 (WD repeat domain 41)
- PTEN (phosphatase and tensin homolog)
- CRYBA1 (crystallin beta A1)
- SH3RF3 (SH3 domain containing ring finger 3)
- H1-1 (H1.1 linker histone, cluster member)
- SUN1 (Sad1 and UNC84 domain containing 1)
- FOXP1 (forkhead box P1)
- UBTD1 (ubiquitin domain containing 1)
- ID3 (inhibitor of DNA binding 3)
- MSH3 (mutS homolog 3)
- TMX4 (thioredoxin related transmembrane protein 4)
- SP140 (SP140 nuclear body protein)
- HYAL6P (hyaluronidase 6, pseudogene)
- FHIT (fragile histidine triad diadenosine triphosphatase)
- PDE4D (phosphodiesterase 4D)
- MOCOS (molybdenum cofactor sulfurase)
- H4C1 (H4 clustered histone 1)
- TENM2 (teneurin transmembrane protein 2)
- BCL11B (BCL11 transcription factor B)
